Monocyte 14 Paul Et Al. 2015
Homo sapiens, Enrichr library MAGNET 2023

Set type: genes differentially expressed in disease samples or models against controls
Resource: https://magnet-winterlab.herokuapp.com/

Genes (50):
ABCD2, ACIN1, ACOT1, ACOT9, ANO10, AOAH, B4GALT4, BZW1, CD302, CDK5R1, CLTA, COX6A2, DNAJC11, DNTTIP2, EIF4A1, EMB, EXOSC5, F13A1, FANCE, FASN, FICD, GAS7, GTF2H1, HINT1, HNRNPH1,
KHDRBS1, MAPKAPK2, MEFV, MYO7A, NME4, NUAK2, PHF19, POU2F2, RAMP1, RASA4, RNPEP, S1PR3, SAE1, SH2B2, SLC12A9, SLC2A6, SLC36A1, SRSF2, TLR2, TNS4, TRPS1, TTC39C, TTLL9, VDAC1, WDR18
